Organism: Homo sapiens
Source: miEAA, miRPathDB GO Biological process mature

microRNAs (1):
- hsa-miR-133a-3p

microRNA set: potassium ion export across plasma membrane
